C-acetyltransferase activity (GO:0016453)
Mus musculus, miEAA, GO Annotations indirect mature

microRNAs (11):
- mmu-miR-105
- mmu-miR-302d-3p
- mmu-miR-295-3p
- mmu-miR-127-3p
- mmu-miR-302b-3p
- mmu-miR-380-3p
- mmu-miR-291a-3p
- mmu-miR-294-3p
- mmu-miR-150-5p
- mmu-miR-5127
- mmu-miR-302a-3p
